# intracellularly calcium-gated channel activity

Organism: Homo sapiens
Source: Harmonizome dataset GO Molecular Function Annotations 2025
Set type: molecular function
Association: gene-molecular function associations from curated gene annotations
Measurement: association by literature curation

Genes (20):
- ANO1 (anoctamin 1)
- ANO10 (anoctamin 10)
- ANO2 (anoctamin 2)
- ANO3 (anoctamin 3)
- ANO4 (anoctamin 4)
- ANO5 (anoctamin 5)
- ANO6 (anoctamin 6)
- ANO7 (anoctamin 7)
- ANO8 (anoctamin 8)
- ANO9 (anoctamin 9)
- BEST1 (bestrophin 1)
- BEST3 (bestrophin 3)
- BEST4 (bestrophin 4)
- CLCA1 (chloride channel accessory 1)
- CLCA2 (chloride channel accessory 2)
- CLCA4 (chloride channel accessory 4)
- NMUR2 (neuromedin U receptor 2)
- TTYH1 (tweety family member 1)
- TTYH2 (tweety family member 2)
- TTYH3 (tweety family member 3)

Link: http://amigo.geneontology.org/amigo/term/GO:0141147
